ZNF668 (zinc finger protein 668)
Homo sapiens, ChEA3 tissue library, prostate

Content: genes co-expressed with the factor in samples of this tissue

Co-expressed genes (300):
RPUSD1 DOHH MTA2 PSMD3 KATNB1 IPO4 ZNF768 NCLN CTU2 MRPS34 CDR2L RAB35 THAP11 ADRM1 SLX9 ZNF319 RIC8A TEDC2 GPS1 ELAC2 ZNF628 POLRMT PTGES2 GPR137 TMEM250
VPS18 ADISSP ZNF48 ZNF408 TRIM28 WDR18 SENP3 CFL1 ALYREF DUS3L CLPP SAC3D1 MRM1 DDX54 SIRT6 SLC52A2 ARMC7 PRPF19 ABHD8 IRAK1 SH3GL1 DCAF15 TBL3 BYSL MRPL28
SGTA SPINDOC MRPL4 KHSRP PPP1R14B TRAF7 RUVBL2 PTBP1 SLC10A3 MRPL38 SLC39A3 HSPBP1 NOC4L MCRS1 DHX37 DDA1 RBM42 HPS6 TSSC4 BSG PPP4C KLF16 CSNK1G2 CD320 ZNF598
TAF6L VARS1 TUBG1 EIF5A PRMT5 PUF60 SLC27A4 SART1 MBOAT7 PSMD2 TMUB1 GSS CCNE1 KCTD5 THOP1 RNF40 AKT1S1 CDC37 U2AF2 PPAN LMNB2 TOMM40 ACD ZMYND19 POLD1
TSSK6 CDC34 ZNF787 TUBB4B ZNF777 CHMP1A RTN4R MAP2K2 DDX28 PDF NR2F6 RPS6KA4 BABAM1 VARS2 DCTPP1 YIF1A ABHD16B BCKDK SAMD1 CLUH SNRPB DBNDD1 PPM1G DBN1 DDX49
WRAP53 CENPB LRFN4 MKS1 FARSA ARMC6 MRPL11 CSTF2 SARS2 YJU2 GJD3 ACTR5 PELP1 RANGAP1 TCF3 RNF126 LLGL1 ST6GALNAC4 CCDC86 MYBBP1A MEN1 FAM171A2 NUBP2 EXOSC4 HGH1
SF3B4 DNAAF5 RPUSD2 SLC25A1 MRPL12 CEP131 PPAN-P2RY11 TIMM44 POP7 H2AX TUBB WDR46 STRA13 JPT1 YDJC ERAL1 GIPC1 RILP TUFM WDR5 PTDSS2 RRS1 DPP3 FPGS CTB-50L17.10
NME2 EFTUD2 TACC3 INTS5 DCPS FLII PKP3 AXIN1 IKBKG TMEM161A MPG FXR2 COMTD1 RAVER1 HMBS BRMS1 CCT3 SMARCB1 TRIM65 NDUFS8 STK32C SSNA1 TBCB NELFB BTBD6
SNRNP25 SLC38A12 KDM4D GOT2 ZNHIT2 EIF3G PDAP1 ALG1 SLC25A39 LSM14B CCT7 IFRD2 INCENP GIT1 NELFCD MYPOP MRPS12 FZD2 EIF3B YKT6 TARBP2 UBE2S DDX41 FLYWCH2 PSMC4
NOB1 TMEM121 POLR2E CDCA4 GTF2F1 PFN1 COASY TRAF2 PGAM1 CAD NLRX1 BCL2L12 RRP9 SLC61A1 PHF23 ADAM15 USP5 HROB TSR3 RAB1B TRAP1 SACK1H BOLA2B NDUFAF8 SDHAF1
ZBTB9 CYC1 NT5C3B MIF SNAPC2 NAT14 MRPL10 TP53I13 AIP UBL7 ADM5 UBE2M CFAP119 PMPCA PHB1 TSEN34 VKORC1 TAF6 SCYL1 UBL4A FTSJ3 TELO2 MRPL43 CIAPIN1 KIFC1
DHX16 SIVA1 SMARCD2 PLEKHJ1 THEM6 ADAT3 BAG6 CCNF CCDC124 ASF1B UBTD1 FASTK DYNC2I2 RPL8 E2F1 ENTR1 DHX38 BORCS6 AURKB BORCS8-MEF2B PRELID1 CENPO SLC4A2 GTF2H4 GATAD2A
